# silicosis

Organism: Drosophila melanogaster
Source: Alliance of Genome Resources disease annotations
Evidence codes: IEA electronic annotation

A pneumoconiosis that is an inflammation and scarring of the upper lobes of the lungs causing nodular lesions resulting from inhalation of silica, quartz or slate particles.

Associated genes (21):
- arg (arginase): marker via orthology, IEA based on Arg1 (Rno)
- Arpc2 (Actin-related protein 2/3 complex, subunit 2): marker via orthology, IEA based on Arpc2 (Rno)
- Cht10 (Chitinase 10): implicated via orthology, IEA based on CHIT1 (Hsa)
- Cht11 (Chitinase 11): implicated via orthology, IEA based on CHIT1 (Hsa)
- Cht2 (Chitinase 2): marker via orthology, IEA based on Chia (Rno)
- Cht4 (Chitinase 4): marker via orthology, IEA based on Chia (Rno)
- Cht5 (Chitinase 5): marker via orthology, IEA based on Chia (Rno)
- Cht7 (Chitinase 7): implicated via orthology, IEA based on CHIT1 (Hsa)
- Cht8 (Chitinase 8): implicated via orthology, IEA based on CHIT1 (Hsa) | marker via orthology, IEA based on Chia (Rno)
- Cht9 (Chitinase 9): marker via orthology, IEA based on Chia (Rno)
- Ho (Heme oxygenase): marker via orthology, IEA based on HMOX1 (Hsa)
- Hrb87F (Heterogeneous nuclear ribonucleoprotein at 87F): marker via orthology, IEA based on Hnrnpa3 (Rno)
- Hrb98DE (Heterogeneous nuclear ribonucleoprotein at 98DE): marker via orthology, IEA based on Hnrnpa3 (Rno)
- inaC (inactivation no afterpotential C): implicated via orthology, IEA based on Prkcb (Rno)
- Klp64D (Kinesin-like protein at 64D): marker via orthology, IEA based on KIF3A (Hsa), Kif3a (Rno)
- nompB (no mechanoreceptor potential B): marker via orthology, IEA based on Ift88 (Rno)
- Pkc53E (Protein C kinase 53E): implicated via orthology, IEA based on Prkcb (Rno)
- Rtel1 (Regulator of telomere elongation helicase 1): marker via orthology, IEA based on Rtel1 (Rno)
- Snmp1 (Sensory neuron membrane protein 1): implicated via orthology, IEA based on Cd36 (Rno)
- Snmp2 (Sensory neuron membrane protein 2): implicated via orthology, IEA based on Cd36 (Rno)
- sr (stripe): marker via orthology, IEA based on Egr1 (Rno)

Identifier: DOID:10325
Synonyms: pneumoconiosis due to silicates; silica pneumoconiosis; silicoses; silicotic fibrosis of lung
Parent terms: is a pneumoconiosis
